# CPM

Organism: Homo sapiens
Source: miEAA, NPInter mature

microRNAs (15):
hsa-miR-125a-3p, hsa-miR-125b-1-3p, hsa-miR-129-2-3p, hsa-miR-138-1-3p, hsa-miR-142-3p, hsa-miR-3143, hsa-miR-32-3p, hsa-miR-4261, hsa-miR-4319, hsa-miR-466, hsa-miR-490-3p, hsa-miR-499a-3p, hsa-miR-513c-5p, hsa-miR-514b-3p, hsa-miR-671-3p
